# GOBP_NEUTRAL_LIPID_CATABOLIC_PROCESS

Organism: Mus musculus
Source: MSigDB 2026.2.Mm, GO biological process

neutral lipid catabolic process

Members (49):
- Aadac (arylacetamide deacetylase)
- Abhd12 (abhydrolase domain containing 12)
- Abhd12b (abhydrolase domain containing 12B)
- Abhd16a (abhydrolase domain containing 16A)
- Abhd16b (abhydrolase domain containing 16B)
- Abhd2 (abhydrolase domain containing 2)
- Abhd5 (abhydrolase domain containing 5)
- Abhd6 (abhydrolase domain containing 6)
- Apoa2 (apolipoprotein A-II)
- Apoa4 (apolipoprotein A-IV)
- Apoa5 (apolipoprotein A-V)
- Apob (apolipoprotein B)
- Apoc1 (apolipoprotein C-I)
- Apoc2 (apolipoprotein C2)
- Apoc3 (apolipoprotein C-III)
- Apoh (apolipoprotein H)
- Ces1d (carboxylesterase 1D)
- Cps1 (carbamoyl-phosphate synthetase 1)
- Dagla (diacylglycerol lipase, alpha)
- Daglb (diacylglycerol lipase, beta)
- Ddhd2 (DDHD domain containing 2)
- Dgkd (diacylglycerol kinase, delta)
- Faah (fatty acid amide hydrolase)
- Fabp4 (fatty acid binding protein 4, adipocyte)
- Fgf21 (fibroblast growth factor 21)
- Gpihbp1 (GPI-anchored HDL-binding protein 1)
- Gpld1 (glycosylphosphatidylinositol specific phospholipase D1)
- Ldlr (low density lipoprotein receptor)
- Lipc (lipase C, hepatic type)
- Lipe (lipase E, hormone sensitive type)
- Lipg (lipase G, endothelial type)
- Lpl (lipoprotein lipase)
- Lypla2 (lysophospholipase 2)
- Mgll (monoglyceride lipase)
- Pak4 (p21 (RAC1) activated kinase 4)
- Pik3cg (phosphatidylinositol-4,5-bisphosphate 3-kinase catalytic subunit gamma)
- Plb1 (phospholipase B1)
- Plin1 (perilipin 1)
- Plin5 (perilipin 5)
- Pnlip (pancreatic lipase)
- Pnliprp1 (pancreatic lipase related protein 1)
- Pnliprp2 (pancreatic lipase-related protein 2)
- Pnpla1 (patatin-like phospholipase domain containing 1)
- Pnpla2 (patatin-like phospholipase domain containing 2)
- Pnpla3 (patatin-like phospholipase domain containing 3)
- Pnpla5 (patatin-like phospholipase domain containing 5)
- Ppp1ca (protein phosphatase 1 catalytic subunit alpha)
- Prkaca (protein kinase, cAMP dependent, catalytic, alpha)
- Sorl1 (sortilin-related receptor, LDLR class A repeats-containing)

Exact source: GO:0046461
